Organism: Canis lupus familiaris
Source: Gene Ontology annotations
Aspect: biological process
Evidence codes: IBA biological aspect of ancestor; IDA direct assay; IEA electronic annotation; ISS sequence or structural similarity

Genes annotated directly (3):
- ABCC1 (ATP binding cassette subfamily C member 1): involved in, ISS
- MYC (MYC proto-oncogene, bHLH transcription factor): involved in, IDA (has input cilostazol) PMID:19545562
- HTR2A (5-hydroxytryptamine receptor 2A): involved in, IDA PMID:15862800; IBA; IEA

Genes annotated directly: involved in, IEA (29):
SFRP1 AHR SCN11A THBS1 FBN1 AHRR SRP68 TP53I13 GATA4 PNP WNK4 TRAF3IP2 CTNNB1 NFKBIZ NFATC2 SFRP2 LCK TOP1 GCLM TENT4A PRICKLE1 TGFBR2 FZD1 HTR2B GATA6
UBE2B OXSR1 KCNJ11 GPR52

Further genes annotated to more specific terms (59):
A0A8I3MNN2, A0A8I3NZF8, A0A8I3P4K2, AADAC, ABCB11, ACAA1, ANKRD1, BPHL, CERS1, CRHBP, CYP1A1, CYP1A2, CYP21A2, CYP26A1, CYP26B1, CYP2A13, CYP2A7, CYP2B6, CYP2C18, CYP2C41, CYP2D15, CYP2D6, CYP2E1, CYP2F1, CYP2J2,
CYP2S1, CYP2U1, CYP2W1, CYP46A1, CYP4B1, FMO2, FMO4, GAS6, GPLD1, GSTA4, GSTO2, GUK1, HTR1B, KCNE2, KCNH2, KCNQ1, LOC100688697, LOC119865014, LOC474938, LOC476453, LOC481841, LOC484492, LOC610105, LOC610304, NKX3-1,
NUDT15, PPM1E, PRKCE, RBM22, SULT1B1, SULT1C3, SULT1C4, TPMT, VKORC1

GO term: response to xenobiotic stimulus
Any process that results in a change in state or activity of a cell or an organism (in terms of movement, secretion, enzyme production, gene expression, etc.) as a result of a stimulus from a xenobiotic, a compound foreign to the organism exposed to it. It may be synthesized by another organism (like ampicilin) or it can be a synthetic chemical.
Identifier: GO:0009410
Parent terms: is a response to chemical
Child terms with annotated genes: cellular response to xenobiotic stimulus (62)
